Curated Gene Ontology annotations of one organism
Evidence codes: EXP inferred from experiment; IDA direct assay; IMP mutant phenotype; ISS sequence or structural similarity

receptor-mediated endocytosis (biological process, GO:0006898)
- VgR (Vitellogenin receptor): involved in, IDA PMID:15056367

social behavior (biological process, GO:0035176)
- Gp-9 (Pheromone-binding protein Gp-9): involved in, IMP PMID:11711637

cargo receptor activity (molecular function, GO:0038024)
- VgR: enables, IDA PMID:15056367

extracellular region (cellular component, GO:0005576)
- P35778 (Venom allergen 3): located in, EXP PMID:8423273; located in, EXP PMID:2355158
- Q7Z1M0 (Vitellogenin-1): located in, IDA PMID:11249942
- Gp-9: located in, IDA PMID:11711637
- Q2VQM5 (Vitellogenin-3): located in, ISS
- Q68KK0 (Phospholipase A1): located in, EXP PMID:15753912
- Q2VQM6 (Vitellogenin-2): located in, ISS

Organism: Solenopsis invicta
